Organism: Homo sapiens
Source: Enrichr library Orphanet Augmented 2021
Set type: genes associated with a disease
Resource: http://www.orphadata.org/

Genes (102):
AC011380, AC018755, AC079325, ADGRE2, ADGRE3, ADGRE5, ADGRG3, APOBEC3A, AQP9, BST1, C5AR1, C5AR2, CASP5, CCR1, CD14, CD300C, CD300E, CD300LB, CD300LF, CEACAM3, CEACAM4, CFP, CLEC10A, CLEC12A, CLEC12B,
CLEC4D, CLEC4E, CLEC7A, CPPED1, CSF2RA, CSF3R, CXCR1, CXCR2, FCAR, FCER1G, FCGR1BP, FCGR1CP, FCGR3B, FCN1, FFAR2, FOLR3, FPR1, FPR2, HCAR3, HK3, IGSF6, IL10RB, IL17RA, IL6R, IRF1,
ITGAX, LILRA1, LILRA2, LILRA3, LILRA5, LILRA6, LILRB2, LILRB3, LIPN, LRRC25, MCEMP1, MEFV, MLKL, MMP25, MNDA, MYO1F, NCF2, NFAM1, NLRP12, OR52K3P, OSCAR, P2RY13, PADI4, PEAK3, PILRA,
PLB1, PRAM1, PTAFR, RASGRP4, RNASE2, RNF149, RPL7AP64, S100A12, S100A8, S100A9, SECTM1, SIGLEC5, SIGLEC7, SIGLEC9, SIRPB1, SIRPB2, SIRPD, SLC11A1, TBXAS1, TLR2, TLR8, TNFAIP2, TNFRSF1A, TREM1, TREML4,
TYMP, VSIR

Set: Intermittent hydrarthrosis ORPHA:329967
